Disease: hypogonadotropic hypogonadism 12 with or without anosmia
Species: Xenopus laevis
Database: Alliance of Genome Resources disease annotations
Description: A hypogonadotropic hypogonadism that has material basis in homozygous mutation in the GNRH1 gene on chromosome 8p21.
Identifier: DOID:0090072
Synonyms: familial hypogonadotrophic eunuchoidism; familial idiopathic gonadotropin deficiency; familial idiopathic gonadotrpin deficiency; FIGD; HH12; ISOLATED GNRH DEFICIENCY
Parent terms: is a autosomal recessive disease; is a hypogonadotropic hypogonadism; is a eunuchism
Evidence codes: IEA electronic annotation

Associated genes (1):
- gnrh1.L (gonadotropin releasing hormone 1 L homeolog): implicated via orthology, IEA based on GNRH1 (Hsa)
